RTT102
Saccharomyces cerevisiae, YeastEnrichr library PPI Hubs BioGRID 2018

Set type: interaction partners of the named gene

Genes (66):
ARO4 ARP7 ARP9 CCR4 CCT3 CLA4 CMR1 DHH1 DSN1 FYV6 GIS2 GSY2 HHF1 HHF2 HHT1 HHT2 HMO1 HMT1 HSL1 HTA1 HTA2 HTB2 HTL1 HTZ1 LDB7
MED7 NFI1 NFS1 NPL6 ORC1 PAL2 PCL9 PDE2 RFA1 RPL35A RPL35B RPL36A RPL36B RPL43A RPL43B RPS2 RPS29B RRB1 RSC1 RSC2 RSC3 RSC4 RSC58 RSC6 RSC8
RSC9 RTT102 SFH1 SIZ1 SNF12 SNF2 SNF5 SNF6 SPT10 SPT21 SRB4 STH1 SWI1 SWI3 SWP82 TAF14
